# lipase inhibitor activity

Organism: Mus musculus
Source: Gene Ontology annotations
Aspect: molecular function
Evidence codes: IBA biological aspect of ancestor; IEA electronic annotation; ISO sequence orthology

Binds to and stops, prevents or reduces the activity of a lipase, an enzyme that catalyzes of the hydrolysis of a lipid.

Genes annotated directly (4):
- Faf2 (Fas associated factor family member 2): enables, ISO; IEA
- Angptl4 (angiopoietin-like 4): enables, IBA; IEA; ISO
- Apoa1 (apolipoprotein A-I): enables, ISO
- Apoc3 (apolipoprotein C-III): enables, IBA; ISO

Genes annotated directly: enables, IEA; ISO (4):
Apoc2, Apoc1, Apoa2, Angptl3

Further genes annotated to more specific terms (7):
Ppt1, Anxa1, Anxa3, Anxa8, Anxa2, Pinlyp, Snap91

Identifier: GO:0055102
Parent terms: is a enzyme inhibitor activity
Child terms with annotated genes: phospholipase inhibitor activity (9)
